positive regulation of cell growth (GO:0030307)
Caenorhabditis elegans, WormEnrichr library GO Biological Process 2018

Set type: genes annotated to a Gene Ontology biological process

Genes (12):
- daf-15 (Raptor N-terminal CASPase-like domain-containing protein)
- der-2 (Derlin-2)
- dlk-1 (Mitogen-activated protein kinase kinase kinase dlk-1)
- grdn-1 (Girdin homolog)
- kpc-1 (Furin-like protease kpc-1)
- sma-2 (Dwarfin sma-2;MH2 domain-containing protein)
- sma-4 (Dwarfin sma-4;MH2 domain-containing protein)
- sma-5 (Mitogen-activated protein kinase sma-5;Protein kinase domain-containing protein)
- unc-5 (Netrin receptor unc-5)
- unc-53 (Adapter protein unc-53;Calponin-homology (CH) domain-containing protein)
- unc-73 (CRAL-TRIO domain-containing protein;DH domain-containing protein;Rho guanine nucleotide exchange factor 26;Triple functional domain protein)
- zag-1 (Zinc finger E-box-binding homeobox protein zag-1)
